Gene set: GOBP_L_GLUTAMINE_CATABOLIC_PROCESS
Species: Homo sapiens
Database: MSigDB 2026.2.Hs, GO biological process
Description: L-glutamine catabolic process
Exact source: GO:0006543

Members (10):
- PYCR2 (pyrroline-5-carboxylate reductase 2)
- GLS (glutaminase)
- GLS2 (glutaminase 2)
- CAD (carbamoyl-phosphate synthetase 2, aspartate transcarbamylase, and dihydroorotase)
- PYCR3 (pyrroline-5-carboxylate reductase 3)
- ARHGAP11B (Rho GTPase activating protein 11B)
- PYCR1 (pyrroline-5-carboxylate reductase 1)
- ALDH18A1 (aldehyde dehydrogenase 18 family member A1)
- OAT (ornithine aminotransferase)
- GOT2 (glutamic-oxaloacetic transaminase 2)
